Curated Gene Ontology annotations of one organism
Evidence codes: ISS sequence or structural similarity

extracellular region (cellular component, GO:0005576)
- Q2YHF0 (Genome polyprotein): located in, ISS

host cell cytoplasm (cellular component, GO:0030430)
- Q2YHF0: located in, ISS

host cell endoplasmic reticulum membrane (cellular component, GO:0044167)
- Q2YHF0: located in, ISS

host cell mitochondrion (cellular component, GO:0033650)
- Q2YHF0: located in, ISS

host cell nucleus (cellular component, GO:0042025)
- Q2YHF0: located in, ISS

virion membrane (cellular component, GO:0055036)
- Q2YHF0: located in, ISS

symbiont-mediated activation of host autophagy (biological process, GO:0039520)
- Q2YHF0: involved in, ISS

Organism: Dengue virus 4 Thailand/0348/1991
